# Ndrg2

Organism: Mus musculus
Source: miEAA, NPInter mature

microRNAs (6):
mmu-miR-742-3p, mmu-miR-483-3p, mmu-miR-1892, mmu-miR-450a-2-3p, mmu-miR-466i-3p, mmu-miR-693-3p
